# Sveinsson chorioretinal atrophy

Organism: Rattus norvegicus
Source: Alliance of Genome Resources disease annotations
Evidence codes: IEA electronic annotation

An eye disease characterized by presence in the fundus of progressive bilateral retinal and choroidal atrophy leading to central vision loss that has material basis in heterozygous mutation in TEAD1 on 11p15.3.

Associated genes (1):
- Tead1 (TEA domain transcription factor 1): implicated via orthology, IEA based on TEAD1 (Hsa)

Identifier: DOID:0111228
Synonyms: AA; atrophia areata; helicoidal peripapillary chorioretinal degeneration; helicoid peripapillary chorioretinal degeneration; HPCD; peripapillary chorioretinal degeneration, Icelandic type
Parent terms: is a corneal dystrophy; is a retinal degeneration
